Organism: Homo sapiens
Source: Enrichr library ProteomicsDB 2020
Set type: proteins with high abundance in a cell line or tissue by mass spectrometry
Resource: https://www.proteomicsdb.org/

Genes (200):
ACOT2, ADAT1, AHDC1, AIG1, AKT1S1, ANAPC10, AP2S1, ARHGAP30, ARHGAP39, ARL3, ATG101, ATG2B, AVEN, B2M, BABAM1, BARD1, BCOR, BET1L, BLTP2, C1orf174, CASP2, CASZ1, CBFA2T2, CCDC6, CCDC93,
CCM2, CD19, CENPE, CLN6, COX7C, COXFA4, CSNK1G1, CSPP1, CXCR4, CYLD, DAXX, DDRGK1, DNAJC17, DPM3, EFHD2, EIF2D, EIF4E2, EPC1, EVI5, FAAP100, FBXO11, FBXO4, FCER1G, FCER2, FIP1L1,
FZD6, GBP1, GEMIN6, GIT2, GLS2, GORASP2, GRHPR, GTF2IRD1, H2AX, HAAO, HACL1, HLA-DQA2, HLA-DQB1, HLA-DRB4, HMGN3, HMGN5, IFIT1, IFIT3, IGHG1, IGKC, IL3RA, INPP5K, IRF9, ITGB8, IVL,
JAGN1, KDM5C, KDM6A, KIF18A, KIF18B, LARP1B, LARP6, LATS1, LGALS9, LIN7A, LMBRD1, LMTK2, LSP1, LYST, MANSC1, MARCKS, MED28, MSTO1, NCALD, NDEL1, NDUFB8, NELFE, NFKBIA, NPC1L1, NRM,
NUDT4, OPTN, PACSIN2, PCLO, PCNP, PHF12, PHF21A, PHPT1, PIGU, PIN4, PLXNA2, POLI, PRCC, PRKD3, PRPSAP2, PSEN1, PSME2, RAB1A, RAB35, RAB8B, RBBP9, REST, RFX5, RGL2, RLIM,
RMDN3, RNF115, RNPS1, ROBO1, RPL36A, RPL37, RPS6, RPUSD4, RRBP1, RYBP, SAP18, SARM1, SECISBP2L, SENP6, SEPTIN9, SF3A2, SFXN1, SIK2, SLC15A4, SLC16A10, SLC39A1, SNX14, SREBF2, SREK1, SRR,
SRSF10, SS18, SSBP2, STARD13, STT3B, STX10, STX7, TAP1, TBC1D2B, TBX3, TFG, TGS1, TIMM21, TM9SF1, TMC7, TMEM50B, TMOD1, TNIK, TNRC18, TNRC6C, TPCN1, TRADD, TRAPPC3, TRERF1, TRIM38,
TRMT61B, TRPV2, TTC21B, TTC7A, TYSND1, UBE2L6, UIMC1, UQCR10, UQCRB, USP40, VAMP5, VMA22, WARS1, WBP4, WDR62, WWTR1, YAF2, YPEL5, YWHAG, ZBTB2, ZC3H15, ZCCHC7, ZCRB1, ZFP36L1, ZNF800

Gene list: Lymphoblastoid BTO:0000773 X126.126 HM59.GM12878
